PMC8168470-Table 5.Xlsx-Casp-1 GSDMD Up-E-MTAB-7961-spleen
Homo sapiens, Enrichr library Rummagene signatures

Study: PMC8168470, E-MTAB-7961
Set type: gene sets mined from supplementary tables of open-access papers
Resource: https://rummagene.com/

Labelled up (16):
- ANXA2P2 (annexin A2 pseudogene 2)
- ANXA2 (annexin A2)
- RCN1 (reticulocalbin 1)
- SDC4 (syndecan 4)
- LAMC1 (laminin subunit gamma 1)
- AREG (amphiregulin)
- ADAM8 (ADAM metallopeptidase domain 8)
- FKBP2 (FKBP prolyl isomerase 2)
- TLR7 (toll like receptor 7)
- BID (BH3 interacting domain death agonist)
- PYGL (glycogen phosphorylase L)
- LMNA (lamin A/C)
- EEA1 (early endosome antigen 1)
- NUCB2 (nucleobindin 2)
- ALDOC (aldolase, fructose-bisphosphate C)
- GSTO1 (glutathione S-transferase omega 1)
